protein binding (part 11 of 11)
Saccharomyces cerevisiae S288C, Gene Ontology annotations

Binding to a protein.

Identifier: GO:0005515
Synonyms: protein amino acid binding
Parent terms: is a binding
Child terms with annotated genes: SNARE binding (37); G-protein alpha-subunit binding (3); signaling receptor binding (3); calmodulin binding (14); profilin binding (2); cytoskeletal protein binding (114); transcription factor binding (73); enzyme binding (183); protein domain specific binding (19); clathrin binding (15); cyclin binding (6); heat shock protein binding (25); translation initiation factor binding (28); G-protein beta-subunit binding (4); G-protein gamma-subunit binding (1); ubiquitin-like protein binding (54); GTPase activating protein binding (2); histone binding (41); identical protein binding (197); ATP-dependent protein binding (1); phosphatidylinositol 3-kinase binding (1); transmembrane transporter binding (1); dynein light chain binding (1); dynein heavy chain binding (1); dynein intermediate chain binding (2); protein dimerization activity (75); calcium-dependent protein binding (1); cell adhesion molecule binding (4); protein kinase A binding (1); protein-folding chaperone binding (33); phosphoprotein binding (13); misfolded protein binding (12); dynein light intermediate chain binding (1); importin-alpha family protein binding (2); translation elongation factor binding (10); proline-rich region binding (1); scaffold protein binding (3); cullin family protein binding (4); modification-dependent protein binding (16); cargo receptor ligand activity (1); splicing factor binding (2)
Aspect: molecular function
Evidence codes: IDA direct assay; IPI physical interaction

Genes annotated directly, continued:
- DYS1: enables, IPI with HYP2 PMID:14675757; IPI with HYP2 PMID:18719252; IPI with HYP2 PMID:37968396
- RSA1: enables, IPI with HIT1 PMID:25170085; IPI with HIT1 PMID:37968396
- ATG12: enables, IPI with ATG16 PMID:10406794; IPI with ATG5 PMID:10406794; IPI with ATG16 PMID:10688190; IPI with ATG5 PMID:10688190; 7 more
- HSP60: enables, IPI with RAD2 PMID:11805837; IPI with SLM3 PMID:16429126; IPI with SLM3 PMID:37968396
- HER1: enables, IPI with GLC7 PMID:11805837; IPI with GLC7 PMID:20489023; IPI with GLC7 PMID:21179020; IPI with GLC7 PMID:37968396
- TFB2: enables, IPI with TFB5 (occurs in nucleus) PMID:15220919; IPI with TFB5 (occurs in nucleus) PMID:19172752; IPI with TFB5 (occurs in nucleus) PMID:37968396
- UTP7: enables, IPI with UTP10 (occurs in ribonucleoprotein complex) PMID:11805837; IPI with UTP10 (occurs in ribonucleoprotein complex) PMID:12150911; IPI with UTP10 (occurs in ribonucleoprotein complex) PMID:16429126; IPI with UTP10 (occurs in ribonucleoprotein complex) PMID:29054886; 1 more
- YLR257W (uncharacterized protein): enables, IPI with GLT1 PMID:16429126; IPI with GLT1 PMID:37968396
- SEC16: enables, IPI with SEC23 PMID:16429126; IPI with SEC23 PMID:37968396; IPI with SEC23 PMID:7593161; IPI with SEC31 PMID:9325247
- THP3: enables, IPI with YJR084W PMID:21149575; IPI with YJR084W PMID:37968396
- THI5: enables, IPI with RSP5 PMID:16606443; IPI with THI5 PMID:23048037
- TIF35: enables, IPI with PRT1 PMID:16429126; IPI with TIF34 PMID:16429126; IPI with PRT1 PMID:18599441; IPI with TIF34 PMID:18599441; 10 more
- TIM50: enables, IPI with TOM40 PMID:14690591; IPI with TIM23 (occurs in mitochondrion) PMID:15797382; IPI with TIM21 (occurs in mitochondrion) PMID:15797382; IPI with TIM23 (occurs in mitochondrion) PMID:16107694; 10 more
- RRP43: enables, IPI with PIH1 PMID:15670595; IPI with SKI6 PMID:16429126; IPI with CSL4 PMID:16429126; IPI with SKI6 PMID:16729021; 13 more
- RPA14: enables, IPI with RPA43 PMID:18160037; IPI with RPA43 PMID:21983101; IPI with RPA43 PMID:37968396
- MHF1 (Mhf1p): enables, IPI with MHF2 PMID:22325783
- SEC66: enables, IPI with SEC63 PMID:16093310; IPI with SEC61 PMID:16093310; IPI with SEC72 PMID:16093310; IPI with SEC63 PMID:16429126; 11 more
- PEX30: enables, IPI with PEX29 PMID:11283351; IPI with PEX29 PMID:37968396
- TAF1: enables, IPI with BDF1 PMID:10783167; IPI with TAF4 PMID:10788514; IPI with TAF4 PMID:12582245; IPI with TAF6 PMID:12582245; 16 more
- SMC3: enables, IPI with SMC1 PMID:11087867; IPI with SMC1 PMID:11805837; IPI with MCD1 PMID:11805837; IPI with SMC1 PMID:11983169; 10 more
- CDC3: enables, IPI with CDC10 PMID:11805826; IPI with CDC10 PMID:11805837; IPI with GIC1 PMID:16371506; IPI with GIC2 PMID:16371506; 7 more
- DPB11: enables, IPI with SLD2 (occurs in replication fork) PMID:10097122; IPI with SLD2 (occurs in replication fork) PMID:11807498; IPI with SLD2 (occurs in replication fork) PMID:16619031; IPI with SLD3 PMID:17167415; 12 more
- VHS1: enables, IPI with CDC14 PMID:20489023
- MRPL22: enables, IPI with MRPL4 (occurs in mitochondrion) PMID:21670217; IPI with MRPL4 (occurs in mitochondrion) PMID:37968396
- EDE1: enables, IPI with SYP1 PMID:16429126; IPI with SYP1 PMID:18719252; IPI with SYP1 PMID:19713939; IPI with SYP1 PMID:37968396
- MDM10: enables, IPI with SAM35 PMID:15205677; IPI with SAM35 PMID:17410204; IPI with SAM50 PMID:17410204; IPI with MDM12 PMID:17410204; 5 more
- TCA17: enables, IPI with TRS130 PMID:18719252; IPI with TRS130 PMID:21453443; IPI with TRS130 PMID:37968396
- SOG2: enables, IPI with KIC1 PMID:10688190; IPI with KIC1 PMID:11805837; IPI with HYM1 PMID:12972564; IPI with KIC1 PMID:16429126; 4 more
- UTP18: enables, IPI with CKA1 PMID:11805837; IPI with PWP2 PMID:11805837; IPI with UTP30 PMID:11805837; IPI with LCP5 PMID:11805837; 41 more
- TOR2: enables, IPI with TAP42 PMID:10329624; IPI with FPR1 PMID:12408816; IPI with TSC11 PMID:12408816; IPI with LST8 PMID:12408816; 17 more
- HHF2: enables, IPI with UniProtKB:P61830 (occurs in RNA polymerase I upstream activating factor complex) PMID:11500378; IPI with STH1 PMID:12697820; IPI with BDF1 PMID:14690608; IPI with HIF1 PMID:16429126; 27 more
- MCK1: enables, IPI with UBR1 PMID:19033468; IPI with CDC14 PMID:20489023
- POP4: enables, IPI with POP5 (occurs in ribonuclease MRP complex) PMID:11880623; IPI with POP7 (occurs in ribonuclease MRP complex) PMID:11880623; IPI with RPP1 (occurs in ribonuclease MRP complex) PMID:11880623; IPI with RPR2 (occurs in ribonuclease MRP complex) PMID:11880623; 26 more
- STE2: enables, IPI with STE3 PMID:17369365
- GTB1: enables, IPI with ROT2 PMID:16373354; IPI with ROT2 PMID:16429126
- ASF1 (nucleosome assembly factor ASF1): enables, IPI with HIR1 PMID:11404324; IPI with SAS4 PMID:11404324; IPI with SAS2 PMID:11731480; IPI with SAS4 PMID:11731480; 20 more
- PAP1: enables, IPI with FIP1 PMID:16429126; IPI with PTA1 PMID:16429126; IPI with CFT1 PMID:16429126; IPI with FIP1 PMID:22575652; 8 more
- CHL1: enables, IPI with ECO1 (occurs in nucleus; occurs in chromatin) PMID:15020404
- UBC7: enables, IPI with IPA1 (has input IPA1) PMID:29519818; IPI with CUE1 PMID:37968396; IPI with CUE1 PMID:9388185
- LYS21: enables, IPI with LYS20 PMID:18467557; IPI with LYS20 PMID:37968396
- RAD30: enables, IPI with POL30 (occurs in PCNA complex) PMID:11545742; IPI with POL30 (occurs in PCNA complex) PMID:18494853; IPI with POL30 (occurs in PCNA complex) PMID:20967232
- MRP8: enables, IPI with PIL1 PMID:16429126; IPI with LSP1 PMID:16429126; IPI with PIL1 PMID:18719252; IPI with LSP1 PMID:18719252; 3 more
- SNU13: enables, IPI with NOP56 PMID:12215523; IPI with NOP1 PMID:15670595; IPI with NOP56 PMID:15670595; IPI with NOP1 PMID:25888478; 4 more
- CPR6: enables, IPI with HSP82 PMID:11805837; IPI with URA2 PMID:11805837; IPI with HSP82 PMID:15766533; IPI with HSP82 PMID:21170051; 3 more
- PCL5: enables, IPI with PHO85 PMID:9032248
- OST2 (dolichyl-diphosphooligosaccharide-protein glycotransferase): enables, IPI with SEC61 PMID:15831493; IPI with SBH1 PMID:15831493
- CLB6: enables, IPI with CDC28 PMID:20489023; IPI with CDC28 PMID:8253070
- ALG1: enables, IPI with ALG2 PMID:15044395; IPI with ALG11 PMID:15044395
- PEP1: enables, IPI with VTI1 PMID:9199167
- KAE1: enables, IPI with BUD32 (occurs in EKC/KEOPS complex) PMID:11805837; IPI with BUD32 (occurs in EKC/KEOPS complex) PMID:14519092; IPI with GON7 (occurs in EKC/KEOPS complex) PMID:14690591; IPI with GON7 (occurs in EKC/KEOPS complex) PMID:16429126; 10 more
- PPQ1: enables, IPI with SDS22 PMID:11805837; IPI with SDS22 PMID:20489023; IPI with SDS22 PMID:37968396
- SPC42: enables, IPI with SMC1 PMID:11087867; IPI with CNM67 PMID:11973299; IPI with CNM67 PMID:15872084; IPI with MLP2 PMID:16027220; 1 more
- NDC80: enables, IPI with NUF2 (occurs in nucleus; occurs in Ndc80 complex) PMID:11087867; IPI with NNF1 PMID:11087867; IPI with NUF2 (occurs in nucleus; occurs in Ndc80 complex) PMID:11179222; IPI with SPC25 (occurs in nucleus; occurs in Ndc80 complex) PMID:11179222; 31 more
- YOR283W (phosphoglycerate mutase): enables, IPI with WTM2 PMID:11805837; IPI with WTM2 PMID:18719252; IPI with WTM2 PMID:37968396
- COG6 (Golgi transport complex subunit COG6): enables, IPI with COG3 (occurs in COG complex) PMID:12011112; IPI with COG2 (occurs in COG complex) PMID:12011112; IPI with COG1 PMID:15932880; IPI with COG7 PMID:15932880; 16 more
- MMS4: enables, IPI with MUS81 PMID:11139495; IPI with SSC1 PMID:11805837; IPI with MUS81 PMID:11805837; IPI with MUS81 PMID:17363897
- RIF2: enables, IPI with RAP1 PMID:23746845
- ARC1: enables, IPI with MES1 PMID:16429126; IPI with GUS1 PMID:16429126; IPI with MES1 PMID:23161686; IPI with GUS1 PMID:23161686; 2 more
- RPS10A: enables, IPI with GCN1 PMID:25437641
- MEP1: enables, IPI with MEP3 PMID:18467557; IPI with MEP3 PMID:31454312
- ORM1: enables, IPI with LCB1 PMID:20182505; IPI with ORM2 PMID:20182505; IPI with LCB1 PMID:20212121; IPI with ORM2 PMID:31454312
- SFH1: enables, IPI with STH1 PMID:9154831
- FAS2: enables, IPI with FAS1 PMID:17431182; IPI with FAS1 PMID:18725634; IPI with FAS1 PMID:20231485; IPI with FAS1 PMID:350874; 1 more
- SCM3: enables, IPI with CSE4 PMID:17548816; IPI with CSE4 PMID:21179020; IPI with CSE4 PMID:21606327
- MLH3: enables, IPI with MLH1 (occurs in nucleus) PMID:10570173; IPI with MLH1 (occurs in nucleus) PMID:23435383; IPI with MLH1 (occurs in nucleus) PMID:9770499
- FPR4: enables, IPI with NOC2 PMID:16429126; IPI with UniProtKB:P02309 PMID:16959570; IPI with UniProtKB:P61830 PMID:16959570; IPI with UniProtKB:P02309 PMID:18467557; 18 more
- STE3: enables, IPI with STE2 PMID:17369365
- ATG14: enables, IPI with VPS30 PMID:11157979; IPI with VPS30 PMID:11805826; IPI with VPS30 PMID:16429126; IPI with VPS30 PMID:24165940; 1 more
- FRS1: enables, IPI with FRS2 PMID:16429126; IPI with FRS2 PMID:37968396
- CDC6: enables, IPI with ORC1 (has input ORC1) PMID:10075735; IPI with MCM2 PMID:11237870; IPI with LSB3 PMID:14737190; IPI with LSB3 PMID:19841731; 6 more
- LIA1: enables, IPI with HYP2 PMID:14675757
- HUA2: enables, IPI with ABP1 PMID:10688190; IPI with ABP1 PMID:11283351; IPI with ABP1 PMID:11743162; IPI with ABP1 PMID:18719252
- SED5: enables, IPI with SEC22 PMID:11959998; IPI with GOS1 PMID:11959998; IPI with SFT1 PMID:11959998; IPI with COG3 (occurs in COG complex) PMID:12011112; 16 more
- ITC1: enables, IPI with ISW2 PMID:16429126; IPI with ISW2 PMID:37968396
- PCL7: enables, IPI with PHO85 PMID:10688190; IPI with PHO85 PMID:11805837; IPI with PHO85 PMID:16429126; IPI with PHO85 PMID:18719252; 3 more
- SPB1: enables, IPI with RPF2 PMID:16429126; IPI with LOC1 PMID:16429126; IPI with RPF2 PMID:21926967; IPI with RPF2 PMID:23788678; 24 more
- CSN9: enables, IPI with CSI1 (occurs in COP9 signalosome) PMID:10688190; IPI with RPN5 (occurs in proteasome regulatory particle, lid subcomplex) PMID:10688190; IPI with RPN5 (occurs in proteasome regulatory particle, lid subcomplex) PMID:11595789; IPI with CSI1 (occurs in COP9 signalosome) PMID:12446563; 8 more
- IME4: enables, IPI with MUM2 PMID:10688190; IPI with MUM2 PMID:22685417; IPI with SLZ1 PMID:22685417
- CYC1: enables, IPI with CCP1 PMID:15071191; IPI with CCP1 PMID:15339156; IPI with CCP1 PMID:17146057; IPI with CCP1 PMID:24726731
- YPR172W: enables, IPI with RIB1 PMID:11283351; IPI with RIB1 PMID:37968396
- ORC6: enables, IPI with ORC2 PMID:16429126; IPI with ORC5 PMID:16429126; IPI with ORC1 PMID:16429126; IPI with ORC3 PMID:16429126; 11 more
- KIN2: enables, IPI with BUD14 PMID:11805837; IPI with BUD14 PMID:19841731; IPI with BUD14 PMID:20489023; IPI with BCK2 PMID:20489023; 1 more
- PRP19: enables, IPI with CEF1 (occurs in spliceosomal complex; occurs in Prp19 complex) PMID:11805826; IPI with CEF1 (occurs in spliceosomal complex; occurs in Prp19 complex) PMID:11805837; IPI with SNT309 (occurs in spliceosomal complex; occurs in Prp19 complex) PMID:11805837; IPI with CLF1 (occurs in spliceosomal complex; occurs in Prp19 complex) PMID:11805837; 51 more
- DIP2: enables, IPI with UTP13 PMID:11805837; IPI with PWP2 (occurs in ribonucleoprotein complex) PMID:12150911; IPI with PWP2 (occurs in ribonucleoprotein complex) PMID:16429126; IPI with PWP2 (occurs in ribonucleoprotein complex) PMID:18467557; 10 more
- RBD2: enables, IPI with VAM7 PMID:10688190; IPI with VAM7 PMID:15263065; IPI with AKR1 PMID:18467557; IPI with AKR1 PMID:37968396
- GON7: enables, IPI with KAE1 (occurs in EKC/KEOPS complex) PMID:14690591; IPI with KAE1 (occurs in EKC/KEOPS complex) PMID:16429126; IPI with BUD32 (occurs in EKC/KEOPS complex) PMID:16429126; IPI with KAE1 (occurs in EKC/KEOPS complex) PMID:16564010; 6 more
- TAX4: enables, IPI with INP51 PMID:15265867
- PRP45: enables, IPI with YLR345W PMID:10688190; IPI with PRP46 (occurs in spliceosomal complex) PMID:10688190; IPI with SYF1 PMID:11283351; IPI with YLR345W PMID:11283351; 8 more
- ERG9: enables, IPI with ERG26 PMID:16300994; IPI with ERG26 PMID:37968396
- SCC4: enables, IPI with SCC2 (occurs in chromosome) PMID:10882066; IPI with SCC2 (occurs in chromosome) PMID:16429126; IPI with SCC2 (occurs in chromosome) PMID:37968396
- VID22: enables, IPI with TBF1 PMID:16429126; IPI with TBF1 PMID:37968396
- LCB2: enables, IPI with LCB1 PMID:10713067; IPI with LCB1 PMID:16429126; IPI with LCB1 PMID:20182505; IPI with LCB1 PMID:37968396
- DOM34: enables, IPI with HBS1 PMID:11909951; IPI with HBS1 PMID:18719252; IPI with HBS1 PMID:21102444; IPI with HBS1 PMID:21623367
- GIP4: enables, IPI with GLC7 PMID:14660704; IPI with GLC7 PMID:16537909; IPI with GLC7 PMID:20489023; IPI with GLC7 PMID:21179020; 1 more
- POL1: enables, IPI with CDC13 PMID:10898792; IPI with POL12 (occurs in alpha DNA polymerase:primase complex) PMID:16429126; IPI with POL12 (occurs in alpha DNA polymerase:primase complex) PMID:18719252; IPI with CTF4 PMID:18719252; 5 more
- RAD23: enables, IPI with RAD4 PMID:10688190; IPI with RPN1 PMID:11595789; IPI with UFD2 PMID:11805837; IPI with RAD4 PMID:16401726; 40 more
- GRX3: enables, IPI with AFT1 PMID:10688190; IPI with BOL2 PMID:11805837; IPI with BUD32 PMID:11805837; IPI with BUD32 PMID:14519092; 5 more
- ENT1: enables, IPI with RGA1 PMID:16537494; IPI with RGA2 PMID:16537494; IPI with SLA2 PMID:22927393; IPI with SLA2 PMID:37968396
- NIP7: enables, IPI with RRP43 PMID:20528918; IPI with RRP43 PMID:25888478; IPI with NOP8 PMID:25888478; IPI with NOP8 PMID:37968396; 2 more
- SRP14: enables, IPI with SEC65 (occurs in signal recognition particle) PMID:10921896; IPI with SRP72 PMID:10921896; IPI with SRP72 PMID:14681587; IPI with SEC65 (occurs in signal recognition particle) PMID:16429126; 5 more
- TAF14: enables, IPI with SAS3 PMID:12077334; IPI with YNG1 (occurs in NuA3 histone acetyltransferase complex) PMID:12077334; IPI with YNG1 (occurs in NuA3 histone acetyltransferase complex) PMID:12672825; IPI with SNF6 PMID:16429126; 8 more
- EAF3: enables, IPI with ESA1 (occurs in histone acetyltransferase complex) PMID:11036083; IPI with EAF5 (occurs in histone acetyltransferase complex) PMID:15353583; IPI with ESA1 (occurs in histone acetyltransferase complex) PMID:15353583; IPI with ESA1 (occurs in histone acetyltransferase complex) PMID:15485911; 12 more
- SLM2: enables, IPI with SLM1 PMID:10688190; IPI with LSB3 PMID:14737190; IPI with LSB3 PMID:19841731; IPI with SLM1 PMID:31454312; 1 more
- AHA1: enables, IPI with DUN1 PMID:11805837; IPI with HSP82 PMID:12604615; IPI with HSP82 PMID:15766533; IPI with HSC82 PMID:15766533; 8 more
- ORC3: enables, IPI with ORC2 PMID:16429126; IPI with ORC6 PMID:16429126; IPI with ORC2 PMID:17825065; IPI with ORC6 PMID:17825065; 8 more
- RPL25: enables, IPI with NMD3 PMID:21852791; IPI with NPL3 PMID:21852791; IPI with NMD3 PMID:37968396
- PDI1: enables, IPI with EPS1 (has input EPS1) PMID:16002399; IPI with UniProtKB:P61823 PMID:16368681; IPI with MNL1 PMID:16429126; IPI with MNL1 PMID:19124653; 1 more
- NOC4: enables, IPI with UTP10 (occurs in ribonucleoprotein complex) PMID:12150911; IPI with UTP6 (occurs in ribonucleoprotein complex) PMID:12150911; IPI with NOP14 (occurs in ribonucleoprotein complex) PMID:12150911; IPI with NOP14 (occurs in ribonucleoprotein complex) PMID:12446671; 12 more
- PSK1: enables, IPI with UGP1 PMID:11805837; IPI with UGP1 PMID:20489023; IPI with UGP1 PMID:37968396
- SLA2: enables, IPI with SLA1 PMID:12734398; IPI with LAS17 PMID:16429126; IPI with SLA1 PMID:18467557; IPI with LAS17 PMID:18467557; 4 more
- TRM8: enables, IPI with TRM82 PMID:12403464; IPI with TRM82 PMID:16429126; IPI with TRM82 PMID:18184583; IPI with TRM82 PMID:37968396
- NOT3: enables, IPI with CAF40 PMID:11733989; IPI with CDC39 PMID:16429126; IPI with CDC36 PMID:18467557; IPI with CDC39 PMID:18467557; 6 more
- VPS4: enables, IPI with SNF7 PMID:10688190; IPI with VPS20 PMID:12953057; IPI with VTA1 PMID:12953057; IPI with VTA1 PMID:16193069; 11 more
- GAC1: enables, IPI with SIT4 PMID:10627553
- PEX15: enables, IPI with PEX6 (occurs in peroxisomal membrane) PMID:16911527
- LTO1: enables, IPI with YAE1 PMID:14690591; IPI with YAE1 PMID:16429126; IPI with YAE1 PMID:23318452; IPI with YAE1 PMID:26182403
- SSP1: enables, IPI with ADY3 PMID:10688190; IPI with ADY3 PMID:11283351; IPI with ADY3 PMID:11742972
- LEM3: enables, IPI with DNF1 PMID:15090616; IPI with DNF1 PMID:16600184; IPI with DNF2 PMID:16600184; IPI with DNF1 PMID:18467557; 7 more
- SPT4: enables, IPI with SPT5 PMID:12242279; IPI with SPT5 PMID:16085932; IPI with PSY2 PMID:16085932; IPI with PSY2 PMID:16299494; 5 more
- SSQ1: enables, IPI with ISU1 (occurs in mitochondrion) PMID:12756240; IPI with ISU1 (occurs in mitochondrion) PMID:12947415; IPI with ISU1 (occurs in mitochondrion) PMID:37968396
- CEX1: enables, IPI with LOS1 PMID:17203074; IPI with NUP116 PMID:17203074
- SEC4 (Rab family GTPase SEC4): enables, IPI with GDI1 PMID:11785952; IPI with YIP3 PMID:11785952; IPI with YPT1 PMID:11805837; IPI with GDI1 PMID:11805837; 7 more
- MDY2: enables, IPI with SGT2 PMID:10688190; IPI with YDJ1 PMID:17441508; IPI with SGT2 PMID:17441508; IPI with SGT2 PMID:18719252; 18 more
- CDC36: enables, IPI with CAF40 PMID:11733989; IPI with NOT5 PMID:11805826; IPI with NOT5 PMID:16429126; IPI with NOT3 PMID:18467557; 13 more
- BUD13: enables, IPI with IST3 (occurs in U2 snRNP) PMID:10688190; IPI with IST3 (occurs in U2 snRNP) PMID:11805837; IPI with IST3 (occurs in U2 snRNP) PMID:15565172; IPI with IST3 (occurs in U2 snRNP) PMID:16314500; 6 more
- RAI1: enables, IPI with RAT1 PMID:10805743; IPI with RAT1 PMID:16429126; IPI with RAT1 PMID:37968396
- NPR3 (Npr3p): enables, IPI with NPR2 PMID:19521502; IPI with NPR2 PMID:25073740; IPI with NPR2 PMID:37968396
- PDR1: enables, IPI with GAL11 PMID:18385733
- RPC37: enables, IPI with RPC53 PMID:10688190; IPI with RPC53 PMID:16429126; IPI with RPC53 PMID:37968396
- HAP2: enables, IPI with HAP5 PMID:10688190; IPI with HAP5 PMID:11805837; IPI with HAP5 PMID:16278450; IPI with HAP5 PMID:16429126; 1 more
- YCP4: enables, IPI with PST2 PMID:10688190; IPI with PST2 PMID:16429126; IPI with PST2 PMID:18719252; IPI with PST2 PMID:31454312; 1 more
- BXI1: enables, IPI with YOL075C PMID:23831759
- FPK1: enables, IPI with YPK1 PMID:19966303; IPI with DNF1 PMID:19966303
- CLN1: enables, IPI with CDC28 PMID:10688190; IPI with CDC28 PMID:11805826; IPI with CDC28 PMID:11805837; IPI with CDC28 PMID:14690591; 3 more
- CUS2: enables, IPI with HSH155 PMID:16429126; IPI with HSH155 PMID:18719252; IPI with HSH155 PMID:37968396
- SGT1: enables, IPI with SKP1 PMID:10688190; IPI with SKP1 PMID:11283351; IPI with SKP1 PMID:11805837; IPI with CTF13 PMID:15090617; 4 more
- SLY1: enables, IPI with UFE1 PMID:10688190; IPI with SED5 PMID:12426383; IPI with UFE1 PMID:18007658; IPI with SED5 PMID:18719252; 2 more
- COG7: enables, IPI with COG3 PMID:15932880; IPI with COG2 PMID:15932880; IPI with COG5 PMID:15932880; IPI with COG6 PMID:15932880; 11 more
- MCM10: enables, IPI with MCM6 PMID:10688190; IPI with CDC45 PMID:15201046; IPI with POL30 PMID:16782870; IPI with MCM2 PMID:22433841; 11 more
- CBK1: enables, IPI with SSD1 PMID:11805837; IPI with TAO3 (occurs in cellular bud neck; occurs in mating projection tip) PMID:11805837; IPI with MOB2 PMID:11805837; IPI with TAO3 (occurs in cellular bud neck; occurs in mating projection tip) PMID:11854408; 14 more
- EXO84 (exocyst subunit EXO84): enables, IPI with SEC8 (occurs in exocyst) PMID:10438536; IPI with SEC5 (occurs in exocyst) PMID:10438536; IPI with SEC10 (occurs in exocyst) PMID:10438536; IPI with SEC15 PMID:10688190; 17 more
- OST4: enables, IPI with STT3 PMID:10677492; IPI with OST3 PMID:10677492; IPI with SEC61 PMID:15831493; IPI with SSS1 PMID:15831493; 18 more
- FIG4: enables, IPI with VAC14 PMID:12062051; IPI with VAC14 PMID:14528018; IPI with VAC14 PMID:16429126; IPI with FAB1 PMID:19037259; 2 more
- VMA22: enables, IPI with VPH2 PMID:7673216
- HOM3: enables, IPI with FPR1 PMID:10688190; IPI with FPR1 PMID:11805837; IPI with FPR1 PMID:18719252; IPI with FPR1 PMID:37968396; 1 more
- SGV1: enables, IPI with BUR2 (occurs in nucleus) PMID:10982824; IPI with BUR2 (occurs in nucleus) PMID:16429126; IPI with BUR2 (occurs in nucleus) PMID:20489023; IPI with BUR2 (occurs in nucleus) PMID:37968396
- AHC2: enables, IPI with AHC1 PMID:10688190; IPI with AHC1 PMID:21734642; IPI with AHC1 PMID:37968396
- MET12: enables, IPI with MET13 PMID:16429126
- BZZ1: enables, IPI with UBP7 PMID:11743162; IPI with APP1 PMID:11743162; IPI with MYO5 PMID:11743162; IPI with LDB17 PMID:11743162; 17 more
- ENT2: enables, IPI with RGA1 PMID:16537494; IPI with RGA2 PMID:16537494
- STE5: enables, IPI with FUS1 PMID:15020407; IPI with FUS3 PMID:15020407; IPI with STE4 PMID:17289571; IPI with FUS1 PMID:18280496; 18 more
- TTI2: enables, IPI with TTI1 PMID:10688190; IPI with TTI1 PMID:16429126; IPI with TTI1 PMID:18719252; IPI with TTI1 PMID:37968396
- NGG1: enables, IPI with ADA2 PMID:10490601; IPI with SGF29 PMID:11283351; IPI with ADA2 PMID:11283351; IPI with SPT8 PMID:12186975; 25 more
- STE6: enables, IPI with SSM4 PMID:18191224; IPI with SSM4 PMID:19515821
- TOM71: enables, IPI with SSB1 PMID:11805837; IPI with SSB1 PMID:16429126
- SYP1: enables, IPI with EDE1 PMID:16429126; IPI with MID2 PMID:18467557; IPI with EDE1 PMID:18719252; IPI with EDE1 PMID:19713939; 2 more
- YCS4: enables, IPI with SMC2 PMID:10811823; IPI with SMC4 PMID:10811823; IPI with SMC2 PMID:37968396; IPI with SMC4 PMID:37968396
- TLG1: enables, IPI with SEC17 PMID:10397773; IPI with VPS45 PMID:10397773; IPI with VTI1 PMID:10397773; IPI with TLG2 PMID:10397773; 8 more
- END3: enables, IPI with PAN1 (occurs in actin cortical patch) PMID:10594004; IPI with SLA1 (occurs in actin cortical patch) PMID:10594004; IPI with PAN1 (occurs in actin cortical patch) PMID:16429126; IPI with LAS17 PMID:16429126; 7 more
- SRB4: enables, IPI with SRB6 PMID:15477388; IPI with MED8 PMID:15477388; IPI with SOH1 PMID:15477388; IPI with MED6 PMID:15477388; 31 more
- VMA5 (H(+)-transporting V1 sector ATPase subunit C): enables, IPI with VMA6 PMID:18467557; IPI with VMA6 PMID:19081055; IPI with VMA6 PMID:23142977; IPI with VMA6 PMID:25971514; 1 more
- VPS30: enables, IPI with ATG14 PMID:11157979; IPI with VPS38 PMID:11157979; IPI with ATG14 PMID:11805826; IPI with ATG14 PMID:16429126; 4 more
- CDC34: enables, IPI with RTT101 PMID:18704118; IPI with RTT101 PMID:37968396; IPI with CDC53 PMID:37968396; IPI with CDC53 PMID:9499404
- RUP1: enables, IPI with RSP5 (has input RSP5) PMID:15933713; IPI with UBP2 (has input UBP2) PMID:15933713; IPI with UBP2 PMID:16429126; IPI with UBP2 PMID:18719252; 1 more
- ACT1: enables, IPI with PFY1 PMID:10688190; IPI with SRV2 PMID:10688190; IPI with RVS167 PMID:10688190; IPI with COF1 PMID:10688190; 27 more
- CNB1: enables, IPI with CMP2 PMID:11805837; IPI with CMP2 PMID:16429126; IPI with YAP1 PMID:16485023; IPI with CMP2 PMID:18467557; 2 more
- MMS1: enables, IPI with HRT1 PMID:11805837; IPI with HRT1 PMID:14690591; IPI with RTT101 PMID:18704118; IPI with HRT1 PMID:19882662; 6 more
- SWM1: enables, IPI with CDC23 (occurs in anaphase-promoting complex) PMID:11805837; IPI with CDC23 (occurs in anaphase-promoting complex) PMID:12477395; IPI with MND2 (occurs in anaphase-promoting complex) PMID:12477395; IPI with APC4 (occurs in anaphase-promoting complex) PMID:12477395; 11 more
- RAD24: enables, IPI with RFC5 PMID:10660302; IPI with RFC3 PMID:10660302; IPI with RFC4 PMID:10660302; IPI with RFC2 PMID:10660302; 10 more
- YKT6: enables, IPI with VTI1 PMID:10385523; IPI with PEP12 PMID:12453154; IPI with PEP12 PMID:16429126; IPI with VTI1 PMID:16429126
- CBC2: enables, IPI with STO1 PMID:11805826; IPI with SRP1 PMID:11805826; IPI with STO1 PMID:16429126; IPI with SRP1 PMID:16429126; 6 more
- IDS2: enables, IPI with SOK1 PMID:16429126; IPI with SOK1 PMID:37968396
- MSO1: enables, IPI with SEC1 PMID:37968396; IPI with SEC1 PMID:9207091
- MSH4: enables, IPI with MSH5 PMID:9374523
- ECM11: enables, IPI with GMC2 (occurs in condensed nuclear chromosome) PMID:23326245
- BMS1: enables, IPI with RCL1 PMID:11565748; IPI with RCL1 PMID:16429126; IPI with UTP6 PMID:28945246; IPI with RCL1 PMID:28945246; 5 more
- PDC2: enables, IPI with THI3 PMID:19013460
- GYL1: enables, IPI with RVS167 PMID:10688190; IPI with RVS161 (has input RVS161) PMID:10992286; IPI with RVS167 (has input RVS167) PMID:10992286; IPI with YSC84 PMID:11743162; 16 more
- SEC31: enables, IPI with SEC13 PMID:11805837; IPI with SEC23 PMID:16429126; IPI with SEC24 PMID:16429126; IPI with SEC13 PMID:16429126; 7 more
- COA1: enables, IPI with MSS51 PMID:17882259; IPI with SHY1 PMID:17882259; IPI with MSS51 PMID:17882260; IPI with COX14 PMID:17882260; 1 more
- BDF2: enables, IPI with BDF1 PMID:11805826; IPI with BDF1 PMID:16429126; IPI with BDF1 PMID:18719252; IPI with BDF1 PMID:23452060; 1 more
- PRO1 (glutamate 5-kinase): enables, IPI with HSP82 PMID:15766533
- RFC4: enables, IPI with RAD24 PMID:10660302; IPI with CTF8 PMID:11389843; IPI with CTF18 PMID:11486023; IPI with CTF18 (occurs in DNA replication factor C complex) PMID:11486023; 11 more
- ESF2: enables, IPI with ESF1 PMID:11805837; IPI with DBP8 PMID:14690591; IPI with ESF1 PMID:14690591; IPI with HCA4 PMID:29054886; 6 more
- YTA12: enables, IPI with AFG3 PMID:16429126; IPI with AFG3 PMID:37968396
- ATP23: enables, IPI with MIA40 PMID:22990235
- MEP3: enables, IPI with MEP1 PMID:18467557; IPI with MEP1 PMID:31454312
- TFC8: enables, IPI with TFC7 PMID:16429126; IPI with TFC7 PMID:37968396
- APT2: enables, IPI with APT1 PMID:18719252; IPI with APT1 PMID:37968396
- RAD28: enables, IPI with DUN1 PMID:11805837
- CAF16: enables, IPI with SAH1 PMID:16429126; IPI with SAH1 PMID:18719252; IPI with SAH1 PMID:37968396
- ARP10: enables, IPI with ARP1 PMID:10688190; IPI with JNM1 PMID:16291862; IPI with ARP1 PMID:16291862
- MPS1: enables, IPI with NDC80 PMID:19300438; IPI with BEM1 PMID:19841731; IPI with SLA1 PMID:19841731; IPI with BEM1 PMID:20489023; 1 more
- TAF4: enables, IPI with TAF5 PMID:10788514; IPI with TAF1 PMID:10788514; IPI with TAF12 PMID:10788514; IPI with TAF12 PMID:11473260; 18 more
- BIT61: enables, IPI with TOR2 PMID:14736892; IPI with TOR2 PMID:37968396
- CDH1: enables, IPI with ACM1 PMID:21460798
- CTF3: enables, IPI with MCM22 (occurs in COMA complex) PMID:11782448; IPI with CTF19 (occurs in COMA complex) PMID:11782448; IPI with MCM16 (occurs in COMA complex; occurs in kinetochore) PMID:11782448; IPI with MCM16 (occurs in COMA complex; occurs in kinetochore) PMID:12408861; 4 more
- FTR1: enables, IPI with FET3 (occurs in plasma membrane) PMID:16522632; IPI with FET3 (occurs in plasma membrane) PMID:18467557
- CST9: enables, IPI with RAD57 PMID:10943844; IPI with ZIP1 PMID:10943844
- SOH1 (mediator complex subunit SOH1): enables, IPI with MED1 PMID:15356001; IPI with SRB4 PMID:15477388; IPI with SRB7 PMID:15477388; IPI with NUT2 PMID:15477388; 8 more
- SWI3: enables, IPI with RTT102 PMID:14660704; IPI with SNF6 PMID:15506919; IPI with RTT102 PMID:15506919; IPI with SWP82 PMID:16204215; 14 more
- LOC1: enables, IPI with SPB1 PMID:16429126; IPI with DRS1 PMID:16429126; IPI with EBP2 PMID:16429126; IPI with NOC2 PMID:16429126; 43 more
- NPL3: enables, IPI with GBP2 PMID:10896665; IPI with HMT1 PMID:10896665; IPI with AIR1 PMID:10896665; IPI with AIR1 PMID:11805837; 7 more
- SDS22: enables, IPI with GLC7 (occurs in nucleus) PMID:11801737; IPI with GLC7 (occurs in nucleus) PMID:11805837; IPI with PPQ1 PMID:11805837; IPI with YPI1 PMID:14690591; 9 more
- MTQ1: enables, IPI with MRF1 PMID:16321977
- MRPL40: enables, IPI with MRP20 PMID:21779004; IPI with MRP20 PMID:37968396
- USA1: enables, IPI with DER1 PMID:16873066; IPI with UBX2 PMID:16873066; IPI with DER1 PMID:18407841; IPI with DER1 PMID:18719252; 1 more

Further genes annotated to more specific terms (196):
GGA1, DUG1, HTA2, VPS3, ATG23, SSA3, MDJ1, HAP4, KIP1, CBF1, RGD1, GIP1, ASC1, NMD5, CHZ1, BOS1, TPM2, EMC3, ECM10, CHP1, DJP1, CUE2, DON1, GPD2, HSP10,
RTR2, NRM1, ENT5, IMT4, ATG29, PIG2, SAP4, SGM1, BPH1, HMS1, TAF3, RPA12, CDD1, YAP1802, HOM2, RCI50, HSK3, IPA1, TFG1, CUP9, SPO20, XDJ1, GPB1, HAP3, TVP15,
SCD6, RIM8, YRB1, TEL2, MET32, VTC2, THG1, VPS8, RDN18-2, IMT2, AIP5, HCH1, YTA7, URA8, SPT2, KAP120, ARG80, SCP160, DLD2, IRC15, AIM7, SWI1, GIP3, ETP1, MDG1,
DPP1, AAC3, AFI1, OLI1, RLP24, VTC3, TDA1, NDI1, ZPR1, EAP1, YNCC0008W, NRG1, SKO1, DNM1, WHI5, SMP1, KIP3, SEC53, URA7, COY1, VPS1, DSE3, ALO1, TFB3, DPL1,
SBP1, SWA2, SRO77, SFL1, PHO89, IMT3, VPS9, BUD6, RTR1, YPR089W, GRS2, ERG6, TCM62, AIM29, SDS3, STF1, ULS1, UME1, CSS1, ASA1, AFR1, SSO2, ENT4, APL1, SCJ1,
GRS1, MTR10, DAD3, RLM1, SXM1, DUF1, HPA2, PIG1, RTT103, PAI3, MOT3, PRO3, YEN1, BDP1, STU1, IMT1, ZPS1, PEP4, MED2, CIT2, RRN3, PMT4, ACC1, NDL1, GSH2,
MGE1, APC11, PDR16, TYE7, HEM13, SPC72, RDN18-1, CIN5, WSS1, ISC10, SYN8, ADR1, CRP1, MGR3, ALF1, ABP140, HEL1, SMY1, GCS1, FUN30, SUT1, TYC1, FUN12, SNL1, SNC1,
TPM1, BDS1, BIK1, GPD1, NTF2, GCR2, SAN1, PDP3, ASE1, RNA1, DOT1, HSP26, SHE1, SSB2, SAG1, CIN8, CHD1, CUR1, GIM4, SEC18, MVP1
